diffuse scleroderma
Xenopus laevis, Alliance of Genome Resources disease annotations

A rapid onset form of SYSTEMIC SCLERODERMA with progressive widespread SKIN thickening over the arms, the legs and the trunk, resulting in stiffness and disability.

Identifier: DOID:1580
Synonyms: diffuse cutaneous systemic sclerosis; Diffuse Systemic Sclerosis; sudden onset scleroderma; sudden onset sclerodermas
Parent terms: is a systemic scleroderma
Evidence codes: IEA electronic annotation

Associated genes (23):
- adipoq.L (adiponectin, C1Q and collagen domain containing L homeolog): marker via orthology, IEA based on ADIPOQ (Hsa)
- adipoq.S (adiponectin, C1Q and collagen domain containing S homeolog): marker via orthology, IEA based on ADIPOQ (Hsa)
- agt.L (angiotensinogen L homeolog): marker via orthology, IEA based on AGT (Hsa)
- agt.S (angiotensinogen S homeolog): marker via orthology, IEA based on AGT (Hsa)
- bank1.L (B cell scaffold protein with ankyrin repeats 1 L homeolog): implicated via orthology, IEA based on BANK1 (Hsa)
- cav1.L (caveolin 1 L homeolog): implicated via orthology, IEA based on CAV1 (Hsa)
- cav1.S (caveolin 1 S homeolog): implicated via orthology, IEA based on CAV1 (Hsa)
- ctss.L (cathepsin S L homeolog): marker via orthology, IEA based on CTSS (Hsa)
- ctss.S (cathepsin S S homeolog): marker via orthology, IEA based on CTSS (Hsa)
- il10.L (interleukin 10 L homeolog): marker via orthology, IEA based on IL10 (Hsa)
- il10.S (interleukin 10 S homeolog): marker via orthology, IEA based on IL10 (Hsa)
- il6.L (interleukin 6 L homeolog): marker via orthology, IEA based on IL6 (Hsa)
- il6.S (interleukin 6 S homeolog): marker via orthology, IEA based on IL6 (Hsa)
- irak1.L (interleukin 1 receptor associated kinase 1 L homeolog): implicated via orthology, IEA based on IRAK1 (Hsa)
- irak1.S (interleukin 1 receptor associated kinase 1 S homeolog): implicated via orthology, IEA based on IRAK1 (Hsa)
- kdr.L (kinase insert domain receptor L homeolog): marker via orthology, IEA based on KDR (Hsa)
- kdr.S (kinase insert domain receptor S homeolog): marker via orthology, IEA based on KDR (Hsa)
- stat4.L (signal transducer and activator of transcription 4 L homeolog): implicated via orthology, IEA based on STAT4 (Hsa)
- tap2.L (transporter 2, ATP-binding cassette, sub-family B (MDR/TAP) L homeolog): implicated via orthology, IEA based on TAP2 (Hsa)
- tlr2.L (toll like receptor 2 L homeolog): implicated via orthology, IEA based on TLR2 (Hsa)
- tlr2.S (toll like receptor 2 S homeolog): implicated via orthology, IEA based on TLR2 (Hsa)
- top2a.L (DNA topoisomerase II alpha L homeolog): implicated via orthology, IEA based on TOP2A (Hsa)
- wrn.L (Werner syndrome, RecQ helicase-like L homeolog): implicated via orthology, IEA based on WRN (Hsa)
